Tcf12 (transcription factor 12) (part 2 of 5)
Mus musculus, TFLink, small- and large-scale evidence

Targets, continued:
Rps27l, Gm14862, Saxo6, Aamdc, Esam, Tatdn3, Ipo8, Cutc, Gipc2, Fryl, Dlg2, Hdhd2, Slx4, Hdhd3, Adcy9, Timm50, Clec2d, Adat3, Scoc, Clock, Stk3, Slc49a3, Runx3, Tdrd5, Prr5l,
Map6d1, Mfn1, Cdkl1, Sema3b, Pabpn1, Fgf13, Gata3os, Spata6l, Fndc4, Hgh1, Ubxn2b, Dpyd, Mta2, Aak1, Myh10, Rpf1, Hycc1, Rab3gap2, Arhgdig, Hectd1, Jade2, Smad3, Dido1, Macroh2a1, Zfp874a,
Fgf17, Ttc34, Lrp2bp, Riiad1, Ube2g2, C1galt1c1, Zkscan14, Megf10, Tspoap1, Ak8, Zfp526, Spta1, Aup1, Rab43, Mapk13, Arrb2, Cdh22, Hspb3, C1ql4, Lurap1, Krt15, Calr, Cutal, Chsy3, Usp6nl,
Alkal1, Fah, Rora, Atp5if1, Tomm20l, 4933427D14Rik, Mrpl52, Arrdc1, Nemp2, Ankrd54, Dtx4, Upk3bl, Ube2b, Rnf103, Lamtor2, Eps8l2, Mecp2, Ccdc146, Lclat1, Hbq1a, Zfp746, Mrpl9, Gfra1, Ppm1b, Kcnv2,
Dym, Mettl13, Rasa1, Gm14325, Ccl20, Zfyve27, Plek2, Dolk, Wdr38, Rhox13, Hbq1b, Narf, Pxdn, Sertm1, Ankrd53, Egr2, Evpl, Kcnn2, Lrp8, Aqp9, Igkv10-95, Myo1g, Pcgf5, Bmerb1, Pptc7,
Slc43a2, Lars2, Btbd1, Zfp36l2, Pip4p2, Ddx17, Dnajc4, Col6a1, Bora, Noxo1, Fxyd5, Fam107a, Nhej1, Crcp, Foxe1, Cadm1, Hibch, Ubxn11, Btbd10, Ccin, Rab15, Rbm20, Ppp1r14b, Zfp703, Ddi1,
Cdk18, Psen2, Igkv2-137, Midn, Gng2, Sec23b, Dnmt3a, Gtf2a1l, Trappc12, Arhgef33, Gm3252, Nid2, Lax1, Dcaf10, Gm867, Flii, Gmip, Dmac1, Nsun5, Vil1, Pcmtd1, Polk, Psmc6, Ccdc78, Wipf1,
Airim, Mthfd1, Cd34, Klf9, Dbi, Bet1, Nanp, Rrbp1, Angpt4, Sdhd, Ppp4r3a, Heph, Pgap6, Aga, Chd7, Cox5b, Tollip, Vgll1, 6030498E09Rik, Chrnb4, B3galnt1, Mcur1, Ap4e1, Mtrr, Thpo,
Hmga1, Zfp362, Brip1, Fam110b, Tmem209, Acadl, Thbs1, Epcam, Togaram1, Gh, Nfkbib, Cdc26, Tagln2, Trim72, Rapgef1, Top1, Cdc73, Serpinh1, Mta3, Hs6st1, S100z, Cxcl10, Ylpm1, Smcr8, Mrps31,
Mbd5, Smim11, Kcnab1, Gspt1, Usp37, Rex1bd, Mrpl45, Bicdl1, Cgrrf1, Tomm6, Crtam, Pla2g2c, Loxl3, Chic1, Lcorl, Plcl1, Triobp, Glmp, Rps6ka2, Odc1, Cxcl16, Fam171b, Slc25a3, Hnrnpll, Il17rc,
Colgalt1, Syt12, Lrsam1, Fbxo2, Dusp13, Itga6, Gsdmd, Lrrc3b, Ikzf4, Myrip, Adamts1, Gsc2, Lcp1, Zswim8, Zfp985, Marchf1, Nmrk1, Taf1a, Gpr12, Lpin3, Nfkbiz, Irx3, Sfi1, 4933424G06Rik, Pomt2,
Palb2, Yipf1, Pcdh10, Msantd3, Wipf2, Pde5a, Zfp758, Ddx4, Gm21411, Mbnl2, Sec13, Cpn1, Smarca1, Stox1, Pcdhgc5, Utp4, Rif1, Ndufs4, Card10, Zdhhc21, Klhl40, Dram2, Ctps1, Lpgat1, Gmpr2,
Pex5, Cyb561, Dhx40, Poc1b, Hand1, Sptlc2, Them6, Dmpk, Cct7, Sacs, Mrm1, Ptpn3, Zfp292, Sfxn5, Chst13, N4bp3, Phf11b, Rrp1b, Gm49486, Krt7, Exoc3l4, Cd164l2, Mix23, Tceanc2, Pip4k2b,
Nkx2-1, Gsk3a, Mcm10, Septin11, Gstp1, Fgfr1, Tnfsf14, Olfm4, Ddx59, Anks1, Fbxo3, Brsk1, Ralgapa2, Il13ra1, Dcph1, Gm4792, Shb, Dnajc30, Cep192, Arhgap6, Epg5, Ascl1, Slc2a3, Ptprs, Ldha,
Lrmda, Kiaa0895, Ints14, Fbxo44, Pcdhac1, Exo1, Naip2, Sdc4, Fgf4, Zfp160, Cnot1, Mrps34, Hdac10, Gnb1l, Cul3, Manba, Trdmt1, Rbm12b2, H4c1, Dhps, Tbx20, Kpna3, Spaca6, Psenen, Hmgb3,
Fam98c, Cd2, Tbc1d14, Rhobtb3, B3gat2, Zfp879, Ptpn12, Ogfod3, Nek2, Dnah14, Tmem41b, Krt76, Zbtb26, Serpinf1, Fbxl17, Ly6m, Eif4e2, Med13, Scnn1a, Atg10, Chrnb1, Gpat3, Prkcq, Mfsd11, Ptk2,
Trank1, Camkv, Esf1, Dio3, H13, Evx1, Snx30, Mnmip1, Ccdc28a, Zbtb34, Psph, Rln1, Zdhhc8, 2010315B03Rik, Zup1, Xrn1, Slc35d2, Hmces, Ippk, Prdx5, Trim17, Haus5, Cracdl, C1qtnf4, Csmd1,
Il3ra, Gigyf1, H2bc18, Rtl8b, Rab40c, Dcbld1, Nalf2, Dok6, Shisa4, Prelid3b, Dnajc24, Drc2, Wfikkn2, Ntpcr, Retn, Ctnnd2, Gprc5a, Sla2, Spdef, Ybx3, Pprc1, Best1, Elovl2, Atg2a, Dbpht2,
Opcml, Cc2d1b, Prss50, Eps15, Prr36, Snf8, D630036H23Rik, Nxnl1, Rnasel, Elobl, Zfp87, Blmh, Il1rap, Ndufaf8, Dach1, Evc2, Cyct, Jph4, Trim45, Atp1b3, Disp2, Rab26, Gm6569, Synj1, S100a11,
Grb7, Smad1, Gtf3c6, Harbi1, Atoh8, Slc16a8, Plpp6, Kctd13, Cnn3, Sema4c, Anapc4, Rbmxl2, Large1, Csnk1e, Gatc, Ttc21b, Ivns1abp, Polr2d, Gca, Dnajc10, Tmem144, Zfp763, Nubp1, Ppm1f, Isca1,
Pcdhgb5, Anapc2, Hcar1, Sox12, Pcdha11, Zfp592, Dlx1, Tmc7, Usp34, Tmed6, Slc9a6, Rbmx, D130052B06Rik, Samd11, Afap1l2, Bst1, Mtmr11, Gprasp2, Arhgap24, Dock6, Hddc3, Ppil3, Ndn, 1700013G24Rik, Trpc3,
Ercc5, Vat1l, Ahnak, Uqcrfs1, Sil1, Gigyf2, Siae, Paqr5, Trnp1, Dcaf6, Trim28, Impact, Dpm1, Spcs2, Slitrk4, Ftl1, Hecw2, Foxb1, Gdf3, Srrm2, Inava, Wscd2, Wnt10a, Bscl2, Atp8a1,
Hsp90aa1, Chmp2b, Nnt, Zdhhc7, Itpa, Osgep, Gm44503, Mrpl22, Bfsp1, Tmem132a, Slirp, Gpr19, Chd1l, Rexo5, Zbtb2, Morc3, Nt5c2, Capn1, Leng9, Dnah3, Sec11c, Cilk1, Aph1c, Cd3e, Tbl1x,
Ptpn2, Sox7, Ppl, Fbxo41, Gm10300, Mphosph6, Rala, Rbm8a, Prkg2, Taf1d, Avpi1, Tmem233, Ddias, Mterf2, Scube3, Inpp5e, Atp6v1h, Mtmr6, Rufy3, Cdkn2a, Ifi27l2a, Nbdy, Lyrm7, Abhd2, Zxdc,
Cox6c, Rab3gap1, Vars1, Abca8b, Ecpas, Ptger4, Polr2c, Actg1, Arhgef26, Maml2, Ercc3, Nomo1, Glp1r, Snrnp25, 1700001O22Rik, Kank3, Phlda2, Sntb1, Igf2, Srp9, Dazap1, Arfgef3, Them4, Nedd1, Mtcl3,
Asb10, Otud3, Fancd2os, Slc9b1, Fuca2, Abhd14a, Ccdc126, Tedc2, Exosc5, Mims2, Samd12, Sez6l2, Mkx, Ogg1, Slc9a5, Brsk2, Sgpp1, Pdzk1ip1, Ucp2, Dstyk, Azin2, Pus10, Ptgdr, Gpc1, Lactbl1,
Grin3a, Zfp457, Adap1, Hmbs, Cers4, Ssr2, Tspan9, Nol4, Ik, Rnf113a2, Smap2, Klhl5, Fbxl8, Gbp7, Otub2, Zcwpw1, Rbm34, Cfap58, Hcls1, Slc7a9, Camsap3, Praf2, Pou3f2, Oas1a, Cbs,
Odr4, Thbs4, Efcc1, Sh2d3c, Grb2, Gm10549, Fkbp5, Ndfip2, Gnai2, Dpf1, Ly6h, H1f3, Pcnp, Taf9, Sdhc, Oprl1, Htr4, Mpeg1, Mob3b, Syt11, Pitpnm1, Snrk, Abcg2, Ccno, Slc16a13,
Cox4i1, Sparc, Zfp935, Slitrk3, Cacul1, Ppil1, 4930447C04Rik, Dnajc15, Rbm38, Synj2bp, Hspa8, Zfp300, Ppif, Ftdc2, Draxin, Arhgap4, Adamtsl5, Enpp4, Zkscan5, Tmem86b, Xkr4, Jakmip2, Gm21974, Slc24a4, Uqcrq,
Oasl1, Ppp1r21, Letm1, Myot, Rnf115, Phka1, Tfpi2, Uqcrb, Ndufaf6, Zfp715, Stx6, Ndufaf2, Rab25, Adamts12, Pgap1, Grm8, Primpol, Adprhl1, Gmeb1, Klhl26, Sohlh2, Rab18, Rps12, Wdr90, Rprd2,
Enoph1, Zfp574, Slc2a1, Naif1, Aire, Rrp36, Med26, Jakmip1, Rdh13, Dbn1, Samd4, Prkd1, Mapre2, Camk1, Gnb2, Syt5, Rgs9, Zcchc7, Slitrk2, Aldh9a1, Riox2, Atp6v1d, A330017A19Rik, Cdc25c, Fbn1,
Atp1a2, Adh7, Nipsnap3b, Fgfr3, Rbl1, Dync2i1, Cpt1c, Slc39a4, Siva1, Dlgap4, Ncoa2, Samd14, Rpl5, Prr23a2, Rnf125, Bcs1l, Ly6k, Klhl36, Tmprss12, Stk16, Zfp418, Ypel1, Srpk2, Gemin8, B3gnt7,
Lonp2, Nrdc, Gm5113, Ms4a5, Trip12, Fbxl9, Arhgap8, Nxph4, Anapc1, Zswim9, Nob1, Mfsd12, Ark2c, Gpatch2, Zfp385a, Trbv1, Brat1, Stk36, Slc8b1, Cdk7, Ndufs8, Hcrtr1, Fam228a, Clcn3, Gbe1,
Ttc33, Ift52, Insl6, Nudt19, Ggta1, Cep89, Gtpbp2, Ifi213, R3hcc1l, Os9, Tmem63c, Fdps, Ccdc71, Ptchd4, Grm3, Sat1, Pla2g3, Nr2f1, Ska2, Nfatc2ip, Minar2, Snrpd2, Ubqln4, Rassf1, Ssr4,
Ccdc107, Ces2c, Vps54, Smim3, Gm20695, Plekhj1, Ccdc3, Rad51b, Prss1, Psmc4, Ermn, Zfp384, Mrps24, Tesk1, Sqstm1, Sec61g, Foxa1, Tmem35b, Fat1, Wtap, Slfn8, Chrna6, Gal3st2, Iws1, Reps2,
Vcf2, Usp4, Tom1l2, Abca9, Per1, Lpar5, Ints13, Mal, Flnc, Cntnap2, Cmbl, Dock5, Chrnd, Retsat, Uqcrc2, Tbc1d8, Scrn3, Prkn, Ppp4r4, Kctd4, Slc15a1, Rnf121, 4921504E06Rik, Nap1l4, Plcl2,
Slc5a9, Map2k1, Snu13, Rbm39, Ccnl1, Itfg2, Wac, Mpp1, Abcb8, Cntn2, Gnal, Mmab, Col7a1, Taf8, Pcdhgb1, Zmym4, Rpl32, Pcsk7, Slc12a4, Gckr, Hint1, Trip11, Phf24, Cabp2, Tnfsf12,
Kcnc1, Hap1, Rsrc2, Zfp940, Kcnma1, Slc4a8, Pm20d1, H2az1, Meak7, Efnb3, Trpm1, Pax6, Kifap3, Ppdpf, Rtn2, Ltbp2, Rexo2, Fermt3, Alg5, Cradd, Lhx2, Nkx6-1, Irf2bpl, Eif2s3y, Inka1,
Serpinb9b, Zfp648, Dmxl1, Eci3, Kif20b, Zfp691, Akap11, Usp38, Fbxo24, Bag1, Slc16a1, Scn1a, Fadd, Pknox1, Apex2, Etfbkmt, Mad2l2, Rilp, G0s2, Cldn15, Impdh2, Rwdd1, Astl, Ms4a13, Gprin3,
Msto1, Rgs3, Htra2, Phf20l1, Snx17, Ywhae, Ccdc38, Pfn1, Ca3, Iqsec1, Plk2, Lrp11, Sap25, Drc5, Il7, Tmem87b, Dpy19l4, Vtn, Pop5, Zfp58, Irf7, Atr, Trav12-1, Cacna2d2, Malsu1,
Slc12a5, Orc5, Gstt3, Tmc6, Maneal, Ubiad1, Prkx, Pgap4, Svbp, Mex3b, Zfp759, Mafb, Ncbp1, C2cd2l, Ptchd1as, Fbxo38, Snrpa1, Mcts2, Cacna2d4, Foxo6, Tra2a, Cd109, Snx13, Pccb, Crybg2,
Ccdc172, Clta, Ddx18, Catsper2, Rbm33, Ilrun, Tie1, Vipr2, Ttc29, B3galnt2, Mthfsd, Adcy3, Sbk1, Cd9, Map3k20, Tep1, Fcna, Itga2b, Slc16a10, Cyp2s1, Gorab, Brpf1, Lhx9, Dennd1a, Col13a1,
Polr2k, Sstr4, Spag6, Ppp1cc, Nbeal2, Dnajb8, Gna11, Wipf3, Plcxd1, Crlf2, Naa15, Necab1, Rps25, Mrpl49, Frs3, Scyl1, A630001G21Rik, Gm10778, Cip2a, Tgfbr3, Cacna1i, Coa6, Nexn, Wdr54, Slc35f5,
Trpv2, Pin1, Pbp2, Gm4491, Pnisr, Acaa1b, Ier3ip1, Fig4, Slc30a2, Pmel, Zranb1, Ppp6c, Lrrc51, Zbtb37, Ercc4, Clns1a, Uqcc2, Rab36, Gm27021, Slc60a2a, Dnai3, Cntn1, Mad2l1, Chchd5, Polr3d,
Pnliprp2, Tmie, Cnot8, Kif26a, Kctd3, Apcdd1, Clpb, Desi2, Fgr, Pmpca, Anxa3, Ankrd39, Dusp10, Mdfic, Rnf112, Itgav, Degs1l, Atf4, Cdnf, Zfas1, Zfand5, Ppt1, Cacng6, Dyrk1a, Nap1l2,
Ocm, Myom3, Tbx3, Pih1d2, H6pd, Itga5, Arhgef16, Aff1, Bhlhb9, Denr, Plscr3, Lpar1, Trip10, Blm, Serpina3f, Trim52, Dck, Rsf1, Capza1, Naa20, Arpp21, Dnaaf11, Aacs, Prxl2a, Iars2,
Cdc42ep4, St3gal4, Map1lc3a, Cbx4, Gm8113, Enox1, B4galnt1, Zdhhc23, Mier2, Slc4a10, Dydc1, Il17re, Siah1b, Zfp68, Isg20, Hsd17b14, Dnajc13, Ctdspl2, Mchr1, Tsc1, Barx1, Gpd1l, Fzd1, Septin3, Myl2,
Ywhab, Mfn2, Tmem163, Acot9, Spata45, Sorbs3, Foxi2, Cep128, Tm9sf2, Rps6, Wrap73, Ehd1, Cxxc5, Zfp868, Sox11, Mapkbp1, Kars1, Psmd9, Dglucy, Ppp1r14a, Lrit1, Zic1, Adgrb1, Dennd3, Ntrk1,
Minar1, Sim1, Irak3, Klk1b22, Syt17, Man2a1, Snrpg, Mybpc1, Tmed2, P2rx1, Gm8108, Pitpnb, Mapkapk2, Pctp, Dync2h1, Crb3, Tmem198, Phf11, Poglut2, Uba5, Ruvbl1, Rnpc3, Tfpt, Brpf3, Megf8,
Ppat, Emc6, Dxo, Phf3, Igkv19-93, Necab3, Tceanc, Sgo1, Il4, Erh, Grwd1, Snhg16, Igkv15-103, Mrtfb, Tmem126b, Cacng2, H2bc12, Eefsec, Xrcc3, Spag17, Il17rb, Fut9, Dr1, Tmx3, Wif1,
Ank3, Gm14322, Aspg, Pcdhgb2, Kcnk16, Napg, Rab34, Fkbp3, Gatad1, Nop16, Scd1, Snx2, Selenom, Dot1l, Rps10, Nlgn2, Dusp12, Uba6, Syn1, Cdk19, Sra1, Zc3h12b, Eef2k, Ltbp4, Ncs1,
Hexim1, Abcc8, Top6bl, Tmem109, Dlec1, Tnik, Slc29a4, Cd248, Ndufaf1, Anks3, Rerg, Tfrc, Gipc1, Col18a1, Aldh1l1, Dbp, Ambp, Pak5, Slc72a1, Baalc, Ttc39b, Galnt10, A730049H05Rik, Tdrp, Ing1,
Glra2, Celf5, Zfp579, Bphl, Vrk1, Etfdh, Hps1, Tead2, Cnr1, Cdx4, Rbm4, Mak, Rnaset2a, Morc1, Ceacam1, Adpgk, Rap1a, Commd1b, Vmn1r21, Aif1, Coro1c, Trim69, Orc6, Atxn1l, Foxo4,
AB124611, Rigi, Sppl3, F830045P16Rik, Mgst1, Dnai4, Sec14l5, Amot, Pmf1, H2ac6, Grk4, Calcrl, 2810021J22Rik, C8g, Gsn, Arhgap20, Tbc1d10a, Drd2, Rpl38, Phc2, Mitd1, Cks1b, Tubgcp5, Psmd7, Klf14,
Alg14, Zng1, Prok2, Bahcc1, Lrrc63, Ttc23l, Atad2, Mrps17, Dlk1, Hapln4, BC016579, Setd6, Setd7, Ece2, Efl1, Nmi, Grhpr, Arhgap1, Ndrg4, Marchf6, Pde4b, Garem2, Trpc6, Cmas, Cystm1,
Rpp21, Atl3, Nkx2-9, Gm10762, Eif4b, S1pr1, Pgs1, Exoc4, Rhoq, Zfp281, Prlhr, Psmb3, Cdh3, Pex16, Gpc3, Enkur, Egf, Ackr5, Bhmt, Bambi, Furin, Radil, Spin4, Mettl25b, Rab8a,
Tmem9, Pml, Msh3, Sirpa, Dpep2, Ice2, Tspan1, Rcan3, Mcm3, Brix1, Gen1, Afg2a, Arsg, Arpin, Phka2, Ca9, Cog2, Hadhb, Peg12, Cep85, Smox, Vamp1, Plpp2, Clxn, Apaf1,
Ankrd35, Tfip11, Acer2, Ddhd1, Arhgef25, Scaf11, Erbb2, Gm20449, Plcb2, Col4a4, Ssh1, Zbed4, Tuba3a, Cnst, Elf2, Ace3, Ap3s2, Artn, Golt1a, Igfbp5, Fbxo10, Gnai1, Gjd2, Arcn1, Rfk,
Slc18b1, Cox6b1, Zfp286, Slc17a3, Zfp646, Tbccd1, Tmem178b, Snx19, Bco1, Trim54, Wiz, Gdf1, Tfap4, Snx20, Cfap47, Nr1d1, Galns, H2-Aa, Atp5f1a, Dcakd, 2610021A01Rik, Abraxas1, Rpp25l, Psmb9, Tnrc6c,
Gm9996, Rin1, H2bc9, Prss52, B4galt2, Tnfrsf8, Tor1aip2, A930004D18Rik, Flywch1, Gpld1, Hdac11, Irs1, Sytl1, Bmyc, Agtrap, Nr1h3, Tnfrsf22, Rdh16f1, Smc5, Ucp1, Sack1e, Chst10, Armcx3, Cfap206, Mdn1,
Hacd4, Tas2r138, Tmem38b, Meis1, Cetn4, Ghr, Pkp2, Tmem169, Hk2, 4930558K02Rik, Fam3a, Cited4, D130043K22Rik, Anapc10, Lrrc58, Ddhd2, Inca1, Zfp493, Tbx5, Tgif2, Aqp4, Bend6, Ptp4a1, Nutf2, Stag3,
Nif3l1, Ino80, Cpa2, Wdr19, Dhrs7b, Ntmt2, Isoc2a, Zzef1, Pcyt2, Capn5, Vps25, Cyb5r3, Fzd8, Rab21, Tnrc6b, Zfhx4, Kri1, Zkscan17, Lamp2, Il4ra, Rab32, Sphkap, Edn2, Trappc13, Dclre1a,
Bola2, B3gnt5, Cd69, Dnaaf6, Abcb4, Mbtps1, Creg1, Gm43720, Cyb561d2, Aldoa, Cldn24, Tlk2, Lrrc26, Osmr, Astn2, Glyr1, Grin2b, Lrrfip2, Mettl1, Steap3, Amz1, H2-Q4, Rtn4r, Eif2ak2, Dgat2,
Spindoc, Grin1, Gcc2, Rdh10, Tsfm, Myl12b, Mlip, Dynll2, Rbpms2, Mcm4, Rps23, Sdf2, Kpna2, E2f6, Flrt2, Bmp5, Eif2ak3, Zfp438, Cdkn2b, Sugt1, Dok1, Usp19, A930003A15Rik, Cercam, Polr1f,
Fuz, Hmgn2, Pnma2, Phf5a, Bak1, Creb1, Kyat3, Lmntd1, Mmel1, Nol11, Slc50a1, Simc1, Slc30a6, Fam25a, Rem1, Sema5b, Bsn, Treml4, Dusp4, Ano8, Rbms1, Fbxo6, Hvcn1, Gtf3c2, Snx22,
Dvl3, Tssk6, Paqr3, Cox18, Lrrd1, Rnaseh2a, Tnfrsf9, Pdzrn4, Igkv14-111, Slc33a1, Rbbp4, Ginm1, Antxr2, Chtf18, Mrps33, Paox, Plekha1, Gpr18, B4galt5, Tgtp1, Rpl27a, Pfdn1, Zbtb8os, Tnfaip3, Rnf25,
Grifin, Fbxo43, Traj15, Lrtm2, Tars1, Igkv10-94, Tspan4, Slc13a4, Fam219a, Mall, Lyrm2, Snd1, Serf2, Kdelr1, Rasal1, Tmed3, Dnajc5b, Gscdt, Rpl35, Chst5, Rnf126, Prdm9, Myo3a, Nbn, Afp,
Chpf2, Mga, Jmjd4, Mb21d2, Vash2, Slitrk5, Cela3b, Dolpp1, Zc3h11a, Gpx8, Cnbd2, Dnah7a, Gpr153, Proc, Mdm4, Eda2r, Zfp354a, Glod4, Myh11, Fam20a, Fas, Eprs1, Grhl1, Cabcoco1, Rbmx2,
Lrrc27, Klf7, Phf23, Edf1, Ip6k3, Atox1, H2bc4, Smyd2, Vgll2, Sptbn4, Vrk2, Parm1, Man1c1, Stxbp2, Il2rb, Mepce, Slc66a2, Mt4, Ier3, Nes, Ndufb5, Lpo, Fbxw2, Dnajb11, Lurap1l,
Axin1, Ankrd2, Cyp2r1, Tspo, Slc9d1, Eif3e, B4galnt4, Psd4, Apbb1ip, Hspa12a, Dpy19l2, Tmem9b, Slc6a13, Cyp4f15, Crygn, Mrps27, Kctd19, Trim41, Timm21, Gpt2, Lss, Or6d12, Ccdc14, Ap1s1, Dusp16,
Eeig2, Serac1, Rcvrn, Tnfsfm13, Abhd5, Ngrn, Basp1, Slc6a4, Cep76, Lpar3, Sar1b, Bcl7c, Ddx11, Cds1, Vbp1, Myh7b, Ogfrl1, Aplf, Kl, Cavin3, Dtl, Npnt, Mrm3, Jkamp, Dnai1,
Ralgps1, Huwe1, Smim5, Zranb2, Brinp3, Slc30a10, Bax, Eif4ebp2, Ciz1, Tma16, Trac, Adamts13, Onecut3, Slc25a27, Zmynd10, Gprc5c, Nos2, Izumo1, Uqcc6, Nol10, Scpep1, Prr12, Cacng4, Capn8, Slc22a4,
Cep350, Chrne, Cops2, Pou4f2, Dnaaf5, Edem3, Cdv3, Lrfn1, Hspd1, Blvrb, Meltf, Gm8206, Poldip2, Ppm1m, Ribc2, Gm11627, Samd1, Ccdc125, Tk2, Nrxn3, Ogdhl, Spag4, Dnajb4, Shisa6, Kcnn1,
Galnt11, Nqo1, Urm1, Chd1, Ubl3, Ift20, Fbxo5, Hsd17b7, Slfn1, Atp6v0c, Tlk1, Hyi, Alpk2, Gm12185, Nopchap1, Pdzd8, Gm10295, Crygb, Rabggtb, Rdx, Ugt1a9, Dtymk, Vezf1, Fndc3c1, Tmem106a,
Fam222b, Slc1a5, Ccdc160, Atrip, Adgrl2, Yme1l1, Pon2, Hnrnpa1, Hnrnpu, Hoxa11, Rbbp8, D2hgdh, Slc17a5, Hs3st6, Lats2, Zfp960, Mogs, Rhov, Castor2, Nudt1, Wdr11, Lpar6, Egfem1, Spint1, Rbbp8nl,
Zfp971, A4galt, Scgb1c1, Rpl23a, Kiaa0100, Immt, F5, Gab1, Nelfe, Brca1, Polr3gl, Gsc, Zfp712, Rab3il1, Aunip, Klf11, Disc1, Dmc1, Sec23a, Hrc, Pak1ip1, Pla2g1b, Il6st, Zfp41, Ethe1,
Arid3c, Pax7, Uck2, Tbkbp1, Brms1l, Isoc1, AW554918, Kat5, Pink1, Pgp, Socs1, Kantr, Slc35b1, Zfp524, Chrm3, Dcaf7, Anxa11, Nifk, Crtap, Hsd17b10, Arhgef15, Zfp943, Ufl1, Swap70, Tmem183a,
Sox17, Akr1e1, Ubr5, Amn1, Eif1ad, Abraxas2, Zic5, Gpr160, Erich2, Ptger3, Map2k4, Glis2, Thoc7, Ntm, Ndufs1, Rnf157, Tlcd1, Chmp1a, Exosc2, Helz, Sprr1a, Med28, Arid4a, Rps24, Taf1,
Btbd9, Arpp19, Zdhhc4, Cx3cr1, Nedd4l, Lynx1, P4ha2, Pbk, Obi1, H2ac12, Top3b, Porcn, Chkb, Nova2, H2ac22, Cabp7, Dmwd, Fem1al, Tac4, Noc2l, Ddx31, Txn2, 1810049J17Rik, Tle1, Vps35l,
Bcl6, Tfap2d, Entpd5, Med19, Mtmr10, 1110004F10Rik, Dlgap5, Tpi1, Ptgfrn, Tiam2, Deptor, Gm28230, Hars2, Ctdnep1, Nup155, Cdyl2, Cfap54, Thnsl1, Tcp1, Jup, Gpr45, Cdiptos, Capns1, Map1b, Rab35,
Ptprn2, Osr1, Cacna1a, Lbh, Polr1a, Or2t47, Csdc2, Pum1, Zfp414, Slit3, Zfp708, Tmem171, Foxo1, Chrna1, Med27, Vamp4, Mmp21, Senp5, Ankmy2, Fer, Ift22, Ap3m1, Fosl1, Sh3bp5, Trim15,
Gm42878, Nup88, Stk17b, Dusp7, Abcc10, Tm7sf3, N4bp2l1, Casd1, Zmym3, Zfp142, Skic8, Cox10, Runx1t1, Mageh1, Acot13, Gfra2, Fgf16, Ccndbp1, Crebrf, Enho, Scg2, Pde7a, Cd70, Dazap2, Il1rl2,
Serhl, Idh3g, Mrps35, Csf2rb2, Tal2, Ubxn7, Rab3ip, Atp5f1e, Esyt2, Spaca9, Klhl41, Trbv12-1, Kcnq4, Ctnnb1, Naa50, Ccdc91, Fndc8, Egfl6, Lyar, Msgn1, Actr1a, Slu7, Rarres1, Cd207, Rps23rg1,
F11r, Gm3164, Nim1k, Tsr3, 4930550C14Rik, Sipa1l1, Hapln1, Zbtb48, Fzd7, T, Rcor1, Cnot6l, Eef2kmt, Garin1a, Stum, Cartpt, Zswim7, Foxk2, Pias3, Lin7c, Pym1, Tfg, Cd300a, Iglj3, Ddx28,
Vstm2b, Nudt21, Ckap5, Acad12, Galp, Pan3, Slc26a5, Il22ra2, Loxhd1, Prr11, Morn1, Bpnt1, Mgat4f, Fxyd4, Lpar4, Arhgap31, Boc, Thsd1, Brinp2, Ccdc191, Cnksr3, Adam15, Adgrb2, Pld1, Mcm3ap,
Slc4a4, Cdca7l, Fanca, Clip1, Osbp2, Raph1, Adnp, Acot2, Enah, Endou, Eri1, Spata33, Ube2v2, BC025920, Rnf39, Pigm, Cnr2, Col4a5, Ankrd17, Gsta4, Jade3, Ksr1, Vti1a, Pi4kb, Tnk1,
Casp8ap2, Hectd3, Cadm3, Fev, Nhp2, Aopep, Kif23, Capn15, Gng7, Tbr1, Safb2, Anp32e, Auh, Slc2a8, Ttc9, Sidt2, Nek1, Hcn3, Acrbp, Kcnj12, Srd5a2, Rpap3, Rlbp1, Kctd21, Rgl1,
Gm10840, Mthfs, Mdm2, Psmd4, Zbtb6, Kif18b, Slc17a1, Nr0b1, Podn, Unc13a, Abl2, Cap1, Baz1b, Ppip5k1, Timm23, Eps8, Stk35, Plekhf2, Plcb1, Gpatch1, Shisal2b, Zfp945, Camk1g, Ipp, Lig4,
Slc25a19, Srd5a3, Rrp9, Tmprss4, Bcap31, Lhfpl1, Rbm12, B2m, Mpped2, Ncapg2, Mmp14, Ppp1r3f, Myh13, Il6ra, H1f1, B930094E09Rik, Ramac, Fhip2b, Med21, Rbm4b, Tmx2, Gm28053, Shc3, Pcolce, Uqcrh,
Ankhd1, Pigx, Trbv12-2, Dalrd3, Dis3, Ppm1d, Zbtb38, Akirin1, Romo1, Tor4a, Wdr45, Trex1, Dcaf5, Kif1c, Cdc42se1, Gata3, Tasor2, Tdrd3, Spopl, Map4, Trim3, Dlx2, Prr5, Slc22a23, Necap1,
Chrna4, Gsta3, Egr4, Saxo1, Kcnk15, Slc28a2, Wdr33, Blnk, Far1, Atosa, Bckdk, Crebzf, Txnrd1, Ddx55, Trap1, Zfp933, Cdh5, Samd9l, Crbn, Klf3, Gbx1, Wdr5, Rchy1, Ccl9, Isx,
Gnpda1, Nckap5l, Tinf2, Ak4, Zfp113, Dach2, Calm2, Igkv12-44, Depdc1b, Vps29, Jund, Akap5, Nav3, Tac1, Wdr5b, Tbcel, Pet117, Slc10a7, Dock9, Eif3a, Asxl1, Dag1, Apbb3, Chl1, Srsf5,
Clec18a, Noc3l, Thy1, Pafah1b1, Slc2a13, Ggt1, Epm2a, Kbtbd6, Rsad2, Map7, Spg21, Igsf5, Ccdc62, Prss35, Esyt1, Rdm1, Gm9978, Ttll13, Tgfa, Setd5, Nabp1, Pik3ap1, Krtcap3, Pik3cb, Ints9,
Dcaf12l2, Gm3468, Selenop, Crlf1, Smarcd3, Cyba, Peds1, Gm28047, Trmt10b, Smg5, Celf3, Slc38a2, Picalm, Apoo, Naglu, Pappa, Garem1, Dph6, Hcfc1r1, Bcl3, Pigp, Nherf1, Dusp15, Fbxl2, Gm2a,
Adrb2, Trmt1l, Stxbp3, Heyl, Fxr1, Spata7, Zfp644, Zfp672, Cbx1, Cfdp1, Gps2, Igkv14-130, Rpp14, Cpox, Tcaf1, Triap1, Spata31d1a, Tmub1, Ntrk2, Bcas2, Tmem232, Klhl22, Pwp2, Ephb2, Adgrl4,
Chmp4b, Clstn3, Arl6, Prxl2c, Ube2v1, Lrrtm1, Dhcr24, Gm49342, Kras, Trim34a, Arsa, Psma8, Rpf2, Nup153, Madcam1, Pole4, Prpf31, Vps4b, Layn, Spred3, Sowahc, Smarcc1, Zkscan3, Cycs, Abhd18,
Slc1a1, Tmem161b, Tmf1, Chid1, Ica1l, Cyfip2, Dennd10, Trim2, Sp3, Krt86, Skor1, Gfod2, Ifitm2, Ormdl3, Gadl1, Otub1, Klhl13, Lin52, Zfp521, Oprk1, F2r, Kcng3, Cit, Mbd4, Tut7,
Gpr139, Mief2, Mmachc, Mypn, Rims4, Bcat1, Bcl10, Il2rg, Nynrin, Csnk1g1, Dhx8, Tab2, Dlgap1, Mfge8, Msh4, Ap5b1, Xkr5, Col9a2, Wdfy4, Renbp, Fhit, Hemgn, Polr1e, Myadml2, Cnot6,
Tcl1, Psme2, Wrnip1, Fan1, Dsc2, Islr, Dhx9, Tigar, Tmem100, Polg2, Lsm12, Yipf4, Pon1, S100a3, Arpc1a, Pwp1, Clstn2, Tubgcp3, Hand2, Tbx6, Ppp1r36, Gbp8, Ar, Ndufs5, Zfp420,
Irs2, Tjap1, Mturn, Rasl11a, Zdhhc5, Xpnpep2, Gap43, Camkk1, Acp6, Il31, Smad2, Cast, Nop2, Icam2, Pdap1, Pik3c2b, Mcemp1, Nudt12, Rhbdl1, Fiz1, Ubn1, E130114P18Rik, Kdelr3, Ubl5, Slc39a10,
Mob3c, Ccdc60, Akr1c13, Ccdc138, Bach1, Kctd15, Bloc1s1, Dpp3, Tert, Spock1, Arhgef28, Tagap, Cep63, Gnl2, Dera, Mxi1, Ndufv2, Gapt, Selp, Dpm3, Stard6, Rps15a, Ubxn2a, Pdcd7, Slc60a1,
Shcbp1, Ms4a1, Mms22l, Ppm1n, Mia, Acta2, Luzp1, Asphd1, Gba2, Usf2, Spef2, Taf5, Sugp1, Pakap, Srsf6, Ano1, Gm29609, Utp14a, Slc45a3, U2af2, Tomm40l, Upf1, Egln3, Lratd1, AI854703,
Pla2r1, Nt5el, Fmnl1, Acacb, Ccnc, Dnali1, Clec4a1, Ctnnbip1, Npy, Usp46, Kmt5b, Ybx1, Mllt1, Cdh13, Cyp4v3, Ddx43, Frzb, Rnf122, Sema3f, Esrrg, Xrcc6, Thg1l, Epha6, Cisd1, Unc79,
Cyp27a1, Kptn, Uqcc4, Ccdc141, Supt20, Ube2r2, Mief1, Tnfrsf1b, Akt2, Alms1, Tsr2, Phkg2, Hnrnph2, C1ra, Trgv1, Itga4, Ttc32, Smarcal1, Pisd, Nt5dc1, Pcgf2, Ldc1, Rnasek, Smad7, Tmem271rt,
Chtf8, Clcc1, Zfp112, Rflnb, Dis3l, Nucb2, Mboat7, Grb14, Cmtm8, Tmem165, Klc3, Pbx4, Tlnrd1, Gdpd4, Lnpep, Rxrg, Plag1, Lrrc4c, Ca10, Med10, Hs3st3b1, Ndnf, Frg2f1, Bcl2l14, Nudt4,
Intu, Sertad2, Cdx1, Ciapin1, Hspa2, Actr1b, Ears2, Ccdc97, Cxcl14, Crlf3, Fkbp7, Gcsh, Mtpap, Fermt2, Clu, Zfp326, Ifi47, Traf3, Nr2e1, Mib2, Rapsn, Adamtsl4, Akirin2, Npc1, Rnls,
Pdgfrb, Oxnad1, Dgke, Nup35, Cnot2, L3mbtl4, Thumpd3, Kcnj5, Fgf12, Zfp729b, Cacna1b, Sh3bp1, Tbc1d22b, Fyco1, Cpt2, Mgmt, Tgfb3, Zdhhc20, Dennd5b, Commd9, Brap, Phlpp2, Mrpl18, Golim4, Gm5627,
Ppp4c, Pepd, 5530401A14Rik, Bcl2l1, Smpd2, Plcd3, Itga10, Fbln7, Hs3st3a1, Insyn1, Csnk1d, Dnajc27, Gphn, Hpd, Ppm1a, Gm10392, Kirrel2, Arfrp1, Fpgs, Lyrm9, Fezf1, Tpst2, Rnf128, Rgs8, Xndc1,
Ctsh, R3hdm2, Stk24, Plin3, Uba7, Cby1, Pcf11, Rfx3, Arhgap19, Arhgef10l, Gdpd5, Map10, Gm5089, Cyb561d1, Idi1, Neurl3, Zfp810, Rtn4, Maged1, Phf12, Mrtfa, Zfp595, Pole3, Ube4b, Tspan5,
Cuedc1, Mkrn1, Ssr1, Slc25a34, Lgals3bp, C2cd5, Pcdhgc3, Eef1akmt1, Wee1, Pdyn, Rtn3, Kcnk10, Arl14ep, Specc1, Sinhcaf, Icosl, Gjb4, Galnt13, Psmd14, Scrn1, Irf9, Aarsd1, Eif3l, Or2b11, Aatk,
Itga3, Kxd1, Trp53i13, Asph, Hagh, Sorl1, Zfp953, Pithd1, Oxsm, Rnf185, Bbs1, Foxa2, Tor1aip1, Caprin2, Incenp, Tiprl, Brd3, Fry, Sdc2, Trpc7, Pgbd5, Riok3, Camta1, Plekhd1, Klhdc7a,
Traf5, A930009A15Rik, Adtrp, Rbm45, Pcnx4, Srsf2, Bloc1s4, Gapdh, Pafah1b3, Pcdh17, Cibar1, Hs3st4, Rem2, Ist1, Gm10277, Pcmt1, Glo1, Arhgef1, Mab21l1, Cd200r1, Zcchc9, Cnnm2, Runx2, Poln, Nog,
Rab39b, Selenof, Tbc1d19, Asb15, Asxl3, Calhm5, Sox4, Ccdc93, Mtmr1, Myl4, Ralgps2, Dnajb9, Myom2, Rps15, Vrtn, Gngt2, Calhm2, Prrx2, Ergic1, Fam43b, Cdh10, Pfkfb4, 3110001I22Rik, Serpini1, Bbx,
Atp4a, Tmem185a, Sfpq, Rpain, Lrrc8d, Dhcr7, Slfn5, Iigp1, Zc4h2, Wnk1, Mcidas, Raly, Hnf1b, Poc1a, Zfp692, Rpl7, Odf2, Tafa4, Dffa, Ddb1, Nars2, Ciita, Matn3, Myo18a, Ptchd3,
Pex1, Snx15, Ktn1, Kif26b, Pcdh8, Prpf19, Gm5444, Popdc2, Plek, Tubg1, Plac1, Sox1, Ano4, Rgs4, Spryd3, Gpr173, Slc35c1, Syp, Slc38a5, Tns4, Slc13a5, Col11a1, Ldb3, Piga, Susd2,
Eif3c, Zbtb44, Rab11fip3, Ccdc17, Ndufa3, Rragb, Sgo2b, Nav2, Ubr3, Poli, Themis, Tmem278, Gclm, Ssx2ip, Gnai3, Abcb6, Ctr9, Cfap157, Hoxb5, Calcoco2, Fank1, Otp, Cimap3, Osgepl1, Zfp260,
Prkag1, Cd44, Tmem184a, Rftn1, Cbln2, Cyp26a1, Htr6, Ndufs3, Bcl9, E2f8, Psmc3, Pigt, Slc26a2, Ubfd1, Zfp511, Tial1, Pspc1, Fbxw7, Cstf3, Psme1, Tgfbr2, Ado, Mat2a, Ice1, Rai1,
Idua, Zbtb12, Slc6a14, Opn3, Krt10, Thnsl2, Chn1, Lrp6, Il27ra, Spo11, Tnfsf13b, Fcgr4, Orc2, Ssu2, Calu, Msln, Siah2, Prickle1, Rfx5, Elf1, Chst3, Gmfg, Grm1, Ints3, Map3k5,
Vps37b, Dcaf1, Lbp, Zfhx3, Tapbpl, Hmmr, Dlk2, Trnt1, Htr1a, Dgat1, Nfib, Rce1, Arpc1b, AW551984, Dgcr2, Stk10, Robo3, Dlst, Ogt, Bcar1, Ptk7, Rara, Rph3a, Ap3b1, Pak3
